# dTTP biosynthetic process (GO:0006235)

Organism: Homo sapiens
Source: miEAA, GO Annotations indirect mature

microRNAs (4):
- hsa-miR-183-5p
- hsa-miR-192-5p
- hsa-miR-34a-5p
- hsa-miR-7-5p
